colorectal carcinoma
Drosophila melanogaster, Alliance of Genome Resources disease annotations

A colorectal cancer that arises from the colon or rectum and invades through the muscularis mucosa into the submucosa.

Identifier: DOID:0080199
Synonyms: colorectal carcinomas
Parent terms: is a carcinoma; is a colorectal cancer
Child terms with annotated genes: colorectal adenocarcinoma (100)
Evidence codes: IEA electronic annotation

Associated genes (66):
- CAH6 (Carbonic anhydrase 6): marker via orthology, IEA based on CA12 (Hsa)
- Cht9 (Chitinase 9): marker via orthology, IEA based on CHI3L1 (Hsa)
- Axn (Axin): marker via orthology, IEA based on AXIN2 (Hsa)
- CAH5 (Carbonic anhydrase 5): marker via orthology, IEA based on CA12 (Hsa)
- Arp2 (Actin-related protein 2): marker via orthology, IEA based on ACTR2 (Hsa)
- rump (rumpelstiltskin): marker via orthology, IEA based on HNRNPM (Hsa)
- CG13186 (uncharacterized protein): marker via orthology, IEA based on SELENOH (Hsa)
- Med (Medea): marker via orthology, IEA based on SMAD4 (Hsa)
- E(z) (Enhancer of zeste): marker via orthology, IEA based on EZH2 (Hsa)
- Brd7-9 (Bromodomain containing 7/9): marker via orthology, IEA based on BRD7 (Hsa)
- Arp3 (Actin-related protein 3): marker via orthology, IEA based on ACTR3 (Hsa)
- Ephrin (ephrin): implicated via orthology, IEA based on EFNB2 (Hsa)
- p38b (p38b MAP kinase): implicated via orthology, IEA based on MAPK14 (Hsa)
- Diap2 (Death-associated inhibitor of apoptosis 2): implicated via orthology, IEA based on BIRC3 (Hsa)
- GstT1 (Glutathione S transferase T1): implicated via orthology, IEA based on GSTT1 (Hsa)
- mt:CoII (mitochondrial Cytochrome c oxidase subunit II): marker via orthology, IEA based on Mt-co2 (Rno)
- Rac1 (Rac1): marker via orthology, IEA based on RAC1 (Hsa)
- Idgf5 (Imaginal disc growth factor 5): marker via orthology, IEA based on CHI3L1 (Hsa)
- wmd (wing morphogenesis defect): implicated via orthology, IEA based on STRAP (Hsa)
- CAH1 (Carbonic anhydrase 1): marker via orthology, IEA based on CA2 (Hsa)
- Idgf2 (Imaginal disc growth factor 2): marker via orthology, IEA based on CHI3L1 (Hsa)
- Pvr (PDGF- and VEGF-receptor related): marker via orthology, IEA based on CSF1R (Hsa)
- Cdc14 (Cell division cycle 14): implicated via orthology, IEA based on CDC14 (Sce)
- CAH16 (Carbonic anhydrase 16): marker via orthology, IEA based on CA12 (Hsa)
- Sps1 (Selenophosphate synthetase 1): marker via orthology, IEA based on SEPHS2 (Hsa)
- vtd (verthandi): marker via orthology, IEA based on RAD21 (Hsa)
- CAH7 (Carbonic anhydrase 7): marker via orthology, IEA based on CA12 (Hsa)
- Psc (Posterior sex combs): implicated via orthology, IEA based on BMI1 (Hsa)
- CAH9 (Carbonic anhydrase 9): marker via orthology, IEA based on CA12 (Hsa)
- Cht7 (Chitinase 7): marker via orthology, IEA based on CHI3L1 (Hsa)
- Prosbeta1 (Proteasome beta1 subunit): marker via orthology, IEA based on PSMB9 (Hsa)
- XRCC1 (XRCC1): implicated via orthology, IEA based on XRCC1 (Hsa)
- Cht10 (Chitinase 10): marker via orthology, IEA based on CHI3L1 (Hsa)
- emb (embargoed): marker via orthology, IEA based on XPO1 (Hsa)
- p38a (p38a MAP kinase): implicated via orthology, IEA based on MAPK14 (Hsa)
- mys (myospheroid): marker via orthology, IEA based on ITGB3 (Hsa)
- Idgf6 (Imaginal disc growth factor 6): marker via orthology, IEA based on CHI3L1 (Hsa)
- GstT4 (Glutathione S transferase T4): implicated via orthology, IEA based on GSTT1 (Hsa)
- Nf1 (Neurofibromin 1): marker via orthology, IEA based on NF1 (Hsa)
- CAH4 (Carbonic anhydrase 4): marker via orthology, IEA based on CA12 (Hsa)
- Idgf3 (Imaginal disc growth factor 3): marker via orthology, IEA based on CHI3L1 (Hsa)
- p53 (p53): implicated via orthology, IEA based on TP53 (Hsa)
- Src42A (Src oncogene at 42A): marker via orthology, IEA based on SRC (Hsa)
- Cat (Catalase): marker via orthology, IEA based on Cat (Rno)
- Idgf1 (Imaginal disc growth factor 1): marker via orthology, IEA based on CHI3L1 (Hsa)
- Ptp10D (Protein tyrosine phosphatase 10D): implicated via orthology, IEA based on PTPRB (Hsa)
- tai (taiman): marker via orthology, IEA based on NCOA2 (Hsa) | implicated via orthology, IEA based on NCOA2 (Hsa)
- hop (hopscotch): marker via orthology, IEA based on Jak2 (Rno)
- CatB (Catalase B): marker via orthology, IEA based on Cat (Rno)
- Ptp4E (Protein tyrosine phosphatase 4E): implicated via orthology, IEA based on PTPRB (Hsa)
- Stat92E (Signal-transducer and activator of transcription protein at 92E): marker via orthology, IEA based on Stat3 (Rno)
- GstT3 (Glutathione S transferase T3): implicated via orthology, IEA based on GSTT1 (Hsa)
- Idgf4 (Imaginal disc growth factor 4): marker via orthology, IEA based on CHI3L1 (Hsa)
- CG15147 (uncharacterized protein): marker via orthology, IEA based on SELENOH (Hsa)
- Pc (Polycomb): marker via orthology, IEA based on CBX7 (Hsa)
- Myd88 (Myd88): implicated via orthology, IEA based on MYD88 (Hsa)
- Diap1 (Death-associated inhibitor of apoptosis 1): implicated via orthology, IEA based on BIRC3 (Hsa)
- scf (supercoiling factor): marker via orthology, IEA based on CALU (Hsa)
- Lnk (Lnk): marker via orthology, IEA based on SH2B3 (Hsa)
- BthD (BthD selenoprotein): marker via orthology, IEA based on SELENOH (Hsa)
- Rac2 (Rac2): marker via orthology, IEA based on RAC1 (Hsa)
- Gpxl (Glutathione peroxidase-like): marker via orthology, IEA based on GPX3 (Hsa)
- Psi (P-element somatic inhibitor): marker via orthology, IEA based on FUBP1 (Hsa)
- GstT2 (Glutathione S transferase T2): implicated via orthology, IEA based on GSTT1 (Hsa)
- mor (moira): marker via orthology, IEA based on SMARCC1 (Hsa)
- Msh6 (Msh6): implicated via orthology, IEA based on MSH6 (Hsa), MSH6 (Sce)

Further genes annotated to more specific terms (78):
agt, AnxB11, Apc, Apc2, arm, Arpc2, B52, bbg, BORCS5, Brd8, bsk, btl, CG10226, CG17652, CG7231, Cyp12a4, Cyp12a5, Cyp12b2, Cyp12c1, Cyp12d1-d, Cyp12d1-p, Cyp12e1, Cyp301a1, Cyp49a1, Daxx,
Dok, Dsp1, E5, eag, eEF2, Egfr, ems, FeCH, fkh, Fur1, Fur2, GATAd, gskt, GstO1, GstO2, GstO3, Gtpx, hep, htl, hyd, JhI-21, Jra, kay, lz, Mdr49,
Mdr50, Mdr65, Mi-2, mnd, Nca, Nos, Pfas, Pi3K21B, pnr, puml, Raf, rictor, rl, RNaseX25, Rsph1, RunxA, RunxB, se, sgg, SMC2, Snr1, srp, Tet, Tpst, trx,
Ts, Utx, YME1L
